Organism: Rattus norvegicus
Source: Gene Ontology annotations
Aspect: biological process
Evidence codes: IEA electronic annotation; IEP expression pattern

Genes annotated directly (5):
- Gstt3 (glutathione S-transferase, theta 3): involved in, IEA
- Gstt1 (glutathione S-transferase theta 1): involved in, IEP PMID:9729437; IEA
- Gstt2 (glutathione S-transferase theta 2): involved in, IEP PMID:9729437; IEA
- Gpx2 (glutathione peroxidase 2): involved in, IEP PMID:16038882
- Slc26a5 (solute carrier family 26 member 5): involved in, IEP PMID:19173110

GO term: response to salicylic acid
Any process that results in a change in state or activity of a cell or an organism (in terms of movement, secretion, enzyme production, gene expression, etc.) as a result of a salicylic acid stimulus.
Identifier: GO:0009751
Synonyms: response to salicylate; response to salicylic acid stimulus
Parent terms: is a response to oxygen-containing compound
